Organism: Homo sapiens
Source: Enrichr library Rummagene transcription factors
Set type: gene sets mined from supplementary tables of open-access papers
Resource: https://rummagene.com/

Genes (21):
KEAP1 KDM6A KDM5A IRS2 KDR IRF4 JAK3 JUN KMT2D LYN LTK KLHL6 KIT KDM5C JAK2 JAK1 IRF2 INPP4B KRAS KEL KMT2A

Gene set: PMC10262980-NIHMS1793749-supplement-22.pdf-3-IKZF1 IKZF1
Study: PMC10262980
